Organism: Arabidopsis thaliana
Source: Gene Ontology annotations
Aspect: biological process
Evidence codes: IEA electronic annotation; IMP mutant phenotype

Genes annotated directly (2):
- SGA2 (ASF1 like histone chaperone): acts upstream of or within, IMP PMID:21251110 | involved in, IEA
- ASF1B (anti- silencing function 1b): acts upstream of or within, IMP PMID:21251110 | involved in, IEA

GO term: mitotic cell size control checkpoint signaling
A signal transduction process that contributes to a cell size control checkpoint during mitosis.
Identifier: GO:0031567
Parent terms: is a mitotic cell cycle checkpoint signaling; is a negative regulation of mitotic cell cycle phase transition
